Organism: Homo sapiens
Source: Harmonizome dataset GAD Gene-Disease Associations
Set type: disease
Association: gene-disease associations curated from genetic association studies
Measurement: genetic association by data aggregation from genome-wide association and other genetic association studies

Genes (13):
APEX1 CYP1A1 ERCC2 GSTM1 IL1B IL1RN OGG1 TNF TP53 VEGFA XPA XRCC1 XRCC6

Gene list: pterygium
